Gene set: cation:chloride symporter activity (GO:0015377)
Species: Caenorhabditis elegans
Database: WormEnrichr library Coexpression Predicted GO Molecular Function 2018
Set type: genes predicted for the term from their co-expression with genes already linked to it

Genes (135):
- K02F3.2 (putative calcium-binding mitochondrial carrier K02F3.2)
- dnbp-1 (SH3 domain-containing GRB2-like protein;SH3 domain-containing protein)
- pitp-1 (DDHD domain-containing protein)
- tom-1 (Lethal giant larvae homologue 2 domain-containing protein;V-SNARE coiled-coil homology domain-containing protein)
- vha-6 (V-type proton ATPase 116 kDa subunit a 3)
- tax-6 (Serine/threonine-protein phosphatase 2B catalytic subunit)
- pde-4 (Phosphodiesterase;putative 3',5'-cyclic-AMP phosphodiesterase pde-4)
- camt-1 (Calmodulin-binding transcription activator homolog 1)
- gbb-2 (Gamma-aminobutyric acid type B receptor subunit 2)
- dgk-1 (Diacylglycerol kinase)
- tps-1 (Alpha,alpha-trehalose-phosphate synthase)
- seb-3 (G_PROTEIN_RECEP_F2_4 domain-containing protein)
- mgl-2 (G-protein coupled receptors family 3 profile domain-containing protein)
- gbb-1 (G-protein coupled receptors family 3 profile domain-containing protein;Gamma-aminobutyric acid type B receptor subunit 1)
- F21D12.3 (Amino acid transporter transmembrane domain-containing protein)
- nhx-8 (Sodium/hydrogen exchanger)
- cest-26 (Carboxylic ester hydrolase)
- slo-1 (BK channel;Calcium-activated potassium channel slo-1)
- lgc-50 (Ligand-gated ion channel 50)
- bli-3 (Dual oxidase 1)
- gem-1 (MFS domain-containing protein)
- pept-3 (Peptide transporter 3)
- nhx-4 (Sodium/hydrogen exchanger)
- unc-2 (Voltage-dependent calcium channel type A subunit alpha-1)
- tat-2 (Phospholipid-transporting ATPase)
- kin-29 (Serine/threonine-protein kinase kin-29)
- par-1 (Serine/threonine-protein kinase par-1)
- lin-14 (Protein lin-14)
- sma-10 (Leucine-rich repeats and immunoglobulin-like domains protein sma-10)
- aex-3 (MAP kinase-activating death domain protein)
- unc-80 (Protein unc-80)
- glt-1 (Excitatory amino acid transporter)
- plc-1 (1-phosphatidylinositol 4,5-bisphosphate phosphodiesterase epsilon-1;Phosphoinositide phospholipase C)
- npr-28 (G-protein coupled receptors family 1 profile domain-containing protein)
- mlk-1 (Mitogen-activated protein kinase kinase kinase mlk-1)
- avr-15 (Ig-like domain-containing protein;Neurotransmitter-gated ion-channel transmembrane domain-containing protein)
- gap-1 (C2 domain-containing protein;GTPase Activating Protein family;Ras GTPase-activating protein gap-1)
- got-1.2 (Aspartate aminotransferase, cytoplasmic)
- unc-7 (Innexin;Innexin unc-7)
- trk-1 (Protein kinase domain-containing protein)
- nkb-3 (Sodium/potassium-transporting ATPase subunit beta;putative sodium/potassium-transporting ATPase subunit beta-3)
- ida-1 (Receptor-type tyrosine-protein phosphatase-like ida-1)
- bar-1 (Beta-catenin/armadillo-related protein 1)
- ketn-1 (Kettin homolog)
- pgp-3 (Multidrug resistance protein pgp-3)
- unc-103 (Cyclic nucleotide-binding domain-containing protein;Potassium voltage-gated channel unc-103)
- eef-1A.2 (Elongation factor 1-alpha)
- mca-2 (Calcium-transporting ATPase)
- gpcp-1 (Putative glycerophosphocholine phosphodiesterase GPCPD1 homolog 1)
- inx-1 (Innexin)
- unc-13 (Phorbol ester/diacylglycerol-binding protein unc-13;Protein kinase C)
- mbl-1 (Muscleblind-like protein)
- haf-4 (ABC-type antigen peptide transporter)
- ctsa-2 (Carboxypeptidase)
- pcp-3 (Peptidase S28)
- ipgm-1 (2,3-bisphosphoglycerate-independent phosphoglycerate mutase)
- cpna-1 (Copine family protein 1)
- exc-7 (RRM domain-containing protein)
- unc-53 (Adapter protein unc-53;Calponin-homology (CH) domain-containing protein)
- lin-18 (Inactive tyrosine-protein kinase RYK)
- unc-14 (RUN domain-containing protein)
- lev-11 (Levamisole resistant protein 11;Tropomyosin;Tropomyosin isoforms a/b/d/f;Tropomyosin isoforms c/e)
- vha-5 (V-type proton ATPase 116 kDa subunit a 2)
- mec-1 (BPTI/Kunitz inhibitor domain-containing protein;CRE-MEC-1 protein;Papilin)
- mrp-1 (ABC-type glutathione-S-conjugate transporter)
- egl-15 (Myoblast growth factor receptor egl-15;receptor protein-tyrosine kinase)
- mct-3 (Major facilitator superfamily (MFS) profile domain-containing protein)
- unc-49 (Gamma-aminobutyric acid receptor subunit beta;Neur_chan_memb domain-containing protein;Neurotransmitter-gated ion-channel ligand-binding domain-containing protein;Neurotransmitter-gated ion-channel transmembrane domain-containing protein;uncharacterized protein)
- unc-68 (Ryanodine receptor)
- slo-2 (RCK N-terminal domain-containing protein)
- atgp-1 (Aamy domain-containing protein;alpha-glucosidase)
- lgc-39 (Ligand-Gated ion Channel)
- unc-18 (Acetylcholine regulator unc-18)
- zfh-2 (Zinc Finger and Homeobox;Zinc finger homeobox protein 4;Zinc finger protein)
- soc-2 (Leucine-rich repeat protein soc-2)
- aldo-1 (Fructose-bisphosphate aldolase 1)
- klp-4 (Kinesin motor domain-containing protein)
- gon-1 (A disintegrin and metalloproteinase with thrombospondin motifs gon-1;Peptidase M12B domain-containing protein)
- haf-9 (ABC-type antigen peptide transporter)
- pde-6 (Phosphodiesterase;putative 3',5'-cyclic phosphodiesterase pde-6)
- pde-1 (Phosphodiesterase;putative 3',5'-cyclic phosphodiesterase pde-1)
- dapk-1 (Death-associated protein kinase dapk-1;non-specific serine/threonine protein kinase)
- egl-19 (Voltage-dependent L-type calcium channel subunit alpha)
- R07E3.1 (Papain family cysteine protease;Pept_C1 domain-containing protein)
- trak-1 (HAP1 N-terminal domain-containing protein)
- C14H10.3 (Pyridoxal-dependent decarboxylase domain-containing protein 1)
- C18B2.5 (G domain-containing protein)
- unc-104 (Kinesin-like protein unc-104)
- itr-1 (Inositol 1,4,5-trisphosphate receptor itr-1)
- kcc-2 (K+/Cl-Cotransporter)
- unc-82 (Protein kinase domain-containing protein)
- pdfr-1 (Calcitonin receptor-like protein 1)
- saeg-1 (Suppressor of activated egl-4 protein 1)
- tpa-1 (Protein kinase C-like 1)
- ZC190.4 (SAM domain-containing protein)
- csq-1 (Calsequestrin)
- zyx-1 (Zyxin)
- inx-16 (Innexin-16)
- shl-1 (BTB domain-containing protein)
- nkb-1 (Sodium/potassium-transporting ATPase subunit beta-1)
- prdh-1 (Proline dehydrogenase 1, mitochondrial)
- gon-2 (LSDAT_euk domain-containing protein;Transient receptor potential channel)
- best-14 (Bestrophin homolog 14)
- kin-2 (cAMP-dependent protein kinase regulatory subunit)
- hif-1 (Hypoxia-inducible factor 1;PAS domain-containing protein)
- eat-6 (Sodium/potassium-transporting ATPase subunit alpha)
- abts-3 (Bicarbonate transporter-like transmembrane domain-containing protein)
- abt-2 (ABC transporter domain-containing protein)
- dlk-1 (Mitogen-activated protein kinase kinase kinase dlk-1)
- hda-4 (Histone deacetylase 4)
- pgp-10 (P-GlycoProtein related)
- eps-8 (SAM domain-containing protein;SH3 domain-containing protein)
- H10E21.5 (RING-type domain-containing protein)
- unc-43 (Calcium/calmodulin-dependent protein kinase II association-domain domain-containing protein;Calcium/calmodulin-dependent protein kinase type II)
- pcp-1 (Putative serine protease pcp-1)
- unc-36 (Voltage-dependent calcium channel unc-36)
- ckr-2 (G-protein coupled receptors family 1 profile domain-containing protein)
- unc-9 (Innexin;Innexin unc-9)
- azin-1 (AntiZyme INhibitor;Antizyme inhibitor 1;BRCA1)
- Y70G10A.3 (Solute carrier organic anion transporter family member)
- aat-5 (Amino Acid Transporter)
- fut-8 (Alpha-(1,6)-fucosyltransferase)
- unc-10 (Rab-3-interacting molecule unc-10)
- nep-2 (Neprilysin-2)
- C04E12.4 (PAW domain-containing protein)
- tmc-1 (Transmembrane channel-like protein 1)
- nhl-1 (RING finger protein nhl-1;RING-type domain-containing protein)
- ace-2 (Carboxylic ester hydrolase)
- mca-3 (Calcium-transporting ATPase)
- twk-8 (Potassium channel domain-containing protein)
- cpz-2 (cathepsin X)
- him-4 (EGF-like domain-containing protein;Ig-like domain-containing protein)
- tub-2 (Tubby C-terminal domain-containing protein)
- vha-16 (V-type proton ATPase subunit)
- mct-4 (MFS domain-containing protein;Major facilitator superfamily (MFS) profile domain-containing protein)
